Transcription factor: ZNF146 (zinc finger protein 146)
Species: Homo sapiens
Database: ChEA3, Enrichr query co-occurrence library
Content: the 300 genes that most often appear with the factor in gene lists submitted for enrichment analysis

Co-occurring genes (299):
NCOA3, EPRS1, SLC38A2, BHLHE40, DDX21, HNRNPU, EGR1, POLR1B, DEK, BCLAF1, MATR3, DDR2, MYC, NOP58, MRPS7, POLR1G, GNPDA1, LUC7L3, SYNCRIP, HOOK2, MRPS12, MTHFD2, CTDSP2, ABCE1, CBX3,
SET, DDIT4, HSPH1, SLC7A5, AURKB, HSPA8, XPO1, HNRNPA2B1, PRNP, SMC4, SLC38A1, USP1, XPOT, TFRC, NAA50, HNRNPR, NUCKS1, HSP90AA1, NUCLEOLIN, SRSF1, TOP2B, GNL3, AMD1, TRAF3, CLIC4,
CEBPZ, ATF4, AZIN1, HSP90AB1, DHX15, SSB, SERBP1, HMGB2, PSAT1, SMC3, RAN, CKS2, KTN1, B2M, PXDN, UBA2, TOP2A, LRIG1, CSE1L, NPM1, KIF5B, PDPK1, CDK1, DUSP6, TARS1,
RSL24D1, KPNA2, EIF5, SLC22A5, HSPB1, JUN, PTGES3, RAD21, NAP1L1, SRSF3, HNRNPC, TMEM123, MAT2A, GTPBP4, DDX17, ADNP, ACTB, SINHCAF, KPNB1, MARCKSL1, DPYSL2, MSH6, EIF6, HSPD1, PTP4A1,
RRM2, RBM39, STAG2, RPS24, HOOK1, HIF1A, SUPT16H, HNRNPH1, TNPO1, YWHAZ, CCND1, ECT2, PRKDC, ITM2C, ANP32E, NOLC1, HMGB1, IDI1, CHD1, PAICS, FOS, SOX4, DDX3X, HSP90B1, THBS1,
MBNL1, TXNIP, TMPO, BAZ1A, PNN, ZZZ3, PABPC1, ID1, SFPQ, SMARCA5, CCN2, ASPM, HSPA4, COLEC11, DDX18, TMED2, ALCAM, SRSF7, DDX5, TFAM, LDHA, IARS1, CCT2, KLF6, PCNA,
MSMO1, OSBPL8, HNRNPH3, NARS1, CELSR1, VIM, DNAJA1, NUDT21, ENO1, IPO7, EEF2, CCNG1, SLC25A21, CNBP, HNRNPA1, MCL1, TRA2B, LARS1, EIF1AX, IVNS1ABP, NOP56, SMC2, RPL14, PFN1, TOB1,
LRPPRC, CFL1, HMGCS1, CSDE1, CCT6A, ANLN, G3BP1, BRIX1, TCERG1, SF3B1, ACTG1, PHLDA1, EIF3E, KIF11, CENPF, RPS6, KLF10, RFC4, ESF1, CISD2, CD164, GMFB, HSPA5, DMTF1, LBR,
ID3, GARS1, ANXA1, BZW1, HLTF, SRSF10, EIF4G2, TAF1D, TMX1, DUSP12, HNRNPD, PPA1, HNRNPK, PRPF40A, INSIG1, RPL5, PAPOLA, NFE2L2, PHGDH, JMJD1C, BIRC5, NAA15, HNRNPDL, MRPL3, NOL11,
SRSF2, PTMA, MAD2L1, EEF1A1, KLF4, ERH, SUB1, YME1L1, TUBB2A, INSL6, YBX1, SMARCC1, MAPK6, RPL4, PRDX1, RPS25, ACLY, MCM6, RRM1, ZWILCH, BASP1, EIF4A2, POLR2D, PSIP1, RPL9,
BUB3, MKI67, PRPF38B, LAPTM4B, LCOR, DHX9, RSL1D1, DARS1, ZNF638, RTN4, FDFT1, SP3, SLC16A1, MLF2, HSPA9, RB1CC1, RPS3A, PPP1CB, UBE2C, CEBPB, RPL13A, PARP1, STARD7, DLGAP5, MCM4,
ZNF644, UGCG, CHORDC1, DKC1, YWHAQ, ID2, KRT18, PRRC2C, MCM3, GAPDH, ZNF260, ATRX, ACTR2, ERBIN, TASOR2, NUSAP1, CDV3, NACA, CDC6, EIF4B, NRIP1, RPL35, PPP1CC, LDHB
